Organism: Mus musculus
Source: miEAA, GO Annotations indirect mature

microRNAs (14):
- mmu-miR-669f-3p
- mmu-miR-136-5p
- mmu-miR-669i
- mmu-miR-669k-3p
- mmu-miR-297a-5p
- mmu-miR-297b-5p
- mmu-miR-669j
- mmu-miR-669h-3p
- mmu-miR-297c-5p
- mmu-let-7b-5p
- mmu-miR-223-3p
- mmu-miR-466f-3p
- mmu-miR-467f
- mmu-miR-448-3p

microRNA set: postsynaptic endocytic zone membrane (GO:0098844)
